# heterochromatin (GO:0000792)

Organism: Caenorhabditis elegans
Source: WormEnrichr library GO Cellular Component GeneRIF Predicted zscore
Set type: genes predicted for the term from their co-expression with genes already linked to it

Genes (200):
adr-1, ani-1, apc-1, apc-17, apr-1, aspm-1, athp-2, atm-1, attf-2, B0205.1, bltp-2, bmk-1, brc-1, brf-1, bub-3, C01G6.3, C35E7.5, C50F2.2, capg-1, capg-2, ccar-1, ccep-97, cdc-5L, cdk-1, cdl-1,
cec-5, cec-6, ced-4, ced-9, cfim-2, citk-1, citk-2, cku-70, clsp-1, ctf-4, ctr-9, cya-1, cyk-4, dcr-1, dna-2, dnsn-1, dog-1, dom-3, dpy-26, dpy-28, drsh-1, dscc-1, dsh-2, ect-2, efl-1,
emb-5, ergo-1, eri-1, evl-14, F12F6.1, F54B3.1, fcd-2, gcn-2, gei-6, gldr-2, glp-1, gon-4, gpr-2, gsox-1, hasp-1, hcf-1, hcp-1, hcp-2, hcp-4, hcp-6, hel-1, him-1, him-17, hira-1, hrpf-2,
hrpk-2, hsr-9, icp-1, ints-7, inx-3, isw-1, jhdm-1, kle-2, klp-19, knl-1, knl-2, let-418, lex-1, lin-35, lin-38, lin-49, lin-53, lin-54, lin-65, lsd-1, mcd-1, mcm-10, mcm-3, mcm-4, mcm-7,
mel-28, mes-3, mes-4, mis-12, mtr-4, mut-7, nasp-2, ndc-80, nfi-1, nmy-2, npp-10, npp-15, npp-21, npp-3, npp-5, npp-6, npp-8, nrd-1, orc-4, orc-5, pbrm-1, pcmd-1, pcn-1, phf-10, pig-1,
plk-1, pola-1, pold-1, pole-1, ppm-1.D, pqe-1, pqn-59, pri-1, prp-8, rad-50, rad-54.L2, rgr-1, rha-1, rif-1.1, rig-4, rnr-1, rod-1, rpb-2, sas-1, sas-4, scc-1, scc-3, sdc-1, set-2, set-21,
set-24, set-5, sftb-1, sin-3, skp-1, smc-3, smc-4, smc-5, smc-6, smgl-2, smrd-1, sna-2, snpc-4, snrp-200, spd-5, spdl-1, spr-5, spt-16, spt-5, srgp-1, sur-2, swsn-2.2, swsn-4, swsn-6, swsn-7,
syf-3, T16G12.6, T24B8.7, taf-1, tba-1, tebp-1, teg-4, thoc-2, tim-1, top-2, trr-1, ubq-1, ubr-5, ulp-2, unc-40, unc-71, usp-48, vrk-1, xpo-1, Y119C1A.1, Y48G1C.8, Y53F4B.9, ythc-2, zen-4, zyg-9
